Organism: Homo sapiens
Source: Harmonizome dataset PFOCR Pathway Figure Associations 2024
Set type: pathway
Association: protein-pathway associations extracted from figures in published literature
Measurement: association by literature curation

Genes (7):
- APAF1 (apoptotic peptidase activating factor 1)
- BAX (BCL2 associated X, apoptosis regulator)
- BID (BH3 interacting domain death agonist)
- FADD (Fas associated via death domain)
- FAS (Fas cell surface death receptor)
- MCL1 (MCL1 apoptosis regulator, BCL2 family member)
- XIAP (X-linked inhibitor of apoptosis)

Set: PMC10372241__F1
New insights into regulatory cell death and acute pancreatitis (Pathway Figure Optical Character Recognition, )
Study: PMC10372241
Link: https://pfocr.wikipathways.org/figures/PMC10372241__F1.html
